GO term: S-methylmethionine-homocysteine S-methyltransferase activity
Species: Rattus norvegicus
Database: Gene Ontology annotations
Description: Catalysis of the reaction: S-methyl-L-methionine + L-homocysteine = 2 L-methionine + H+.
Identifier: GO:0061627
Parent terms: is a S-methyltransferase activity
Aspect: molecular function
Evidence codes: IBA biological aspect of ancestor; IEA electronic annotation; ISO sequence orthology

Genes annotated directly (1):
- Bhmt2 (betaine-homocysteine S-methyltransferase 2): enables, IBA; IEA; ISO
